Organism: Bos taurus
Source: Gene Ontology annotations
Aspect: biological process
Evidence codes: IBA biological aspect of ancestor; IEA electronic annotation; ISS sequence or structural similarity

Genes annotated directly (4):
- AICDA (activation induced cytidine deaminase): involved in, ISS
- MLH1 (mutL homolog 1): involved in, IBA
- PMS2 (PMS1 homolog 2, mismatch repair system component): involved in, IBA
- SAMHD1 (SAM and HD domain containing deoxynucleoside triphosphate triphosphohydrolase 1): involved in, ISS

Genes annotated directly: involved in, IEA (4):
- REV1 (REV1 DNA directed polymerase)
- MCM3AP (minichromosome maintenance complex component 3 associated protein)
- HMCES (5-hydroxymethylcytosine binding, ES cell specific)
- POLQ (DNA polymerase theta)

GO term: somatic hypermutation of immunoglobulin genes
Mutations occurring somatically that result in amino acid changes in the rearranged V regions of immunoglobulins.
Identifier: GO:0016446
Synonyms: somatic hypermutation of antibody genes
Parent terms: is a somatic diversification of immune receptors via somatic mutation; is a somatic diversification of immunoglobulins
